PI(16:0/16:0)
Homo sapiens, Harmonizome dataset HMDB Metabolites of Enzymes

A 1-hexadecanoyl-2-acyl-sn-glycero-3-phospho-1D-myo-inositol in which the 2-acyl group is also hexadecanoyl. (Chemical Entities of Biological Interest Ontology, CHEBI_73229)

Link: http://www.hmdb.ca/metabolites/HMDB09778
Set type: metabolite
Association: protein-metabolite associations by manual literature curation
Measurement: association by literature curation

Genes (80):
PIGF, PLCG2, PLCE1, PITPNB, PIGU, PLCXD1, ATP11B, PITPNM1, PIGX, PIGL, PLCB1, PLCXD3, PIGH, INPPL1, PIGM, INPP5D, PLTP, ATP10D, PLSCR2, ATP8B2, PIGN, PTDSS2, PTEN, PLCB2, ATP10B,
PITPNM2, PIP4P2, ATP11A, PIGG, PTDSS1, PIK3CG, ATP9A, CAVIN2, PISD, PLCXD2, ATP8B1, PLCG1, ASAP1, PLSCR4, ACAP1, PIGZ, PITPNA, PIGW, PIGQ, ATP8B3, PLCD4, PIGS, PLCD1, PIGV, PIGC,
PIK3CD, PIGB, PITPNC1, PIGO, PLEKHA8, PIGA, PLSCR1, PLSCR3, PLCZ1, PREX1, PIK3CB, PIP4P1, PLSCR5, ATP8B4, PLA1A, PIGY, PLCD3, ATP8A1, PLCH2, PLCB3, PLCH1, ATP10A, PLCB4, ATP8A2, ATP11C,
PITPNM3, PIK3C3, TPTE2, PIK3CA, PIGT
